Organism: Drosophila melanogaster
Source: FlyEnrichr library GO Biological Process GeneRIF Predicted zscore
Set type: genes predicted for the term from their co-expression with genes already linked to it

Genes (9):
Chro, fs(1)h, gro, H, Ino80, mnb, nito, Nup153, Polr2A

Gene set: activation of JUN kinase activity (GO:0007257)
